Organism: Homo sapiens
Source: miEAA, miRTarBase mature

microRNAs (3):
- hsa-miR-135b-5p
- hsa-miR-135a-5p
- hsa-miR-335-5p

microRNA set: PPM1E
